Disseminated infection with mycobacterium avium complex
Homo sapiens, Enrichr library Rare Diseases GeneRIF ARCHS4 Predictions

Set type: genes associated with a disease
Resource: https://www.ncbi.nlm.nih.gov/gene/about-generif

Genes (200):
GPSM3, TLR10, PLEK, NCKAP1L, ARHGAP30, BLK, CTSZ, CLEC17A, MYD88, STXBP2, SYK, LGALS9, CSF1R, BMF, DENND1C, ADPRH, MYO1G, HCK, TFEB, CD1C, PSMB9, NRROS, NAPSB, IRF9, ADA2,
ALOX5, FGD2, DOCK2, PIK3R6, PARP14, FERMT3, HLA-DMB, SLC15A3, BLNK, PLEKHO1, CD19, HLA-DOA, IRF5, HLA-DRB3, TEP1, IRF7, RCSD1, PSMB10, CR2, HCLS1, RAC2, HLA-DRB5, SYNGR2, WIPF1, ARHGAP4,
DOK3, PTPN6, AOAH, PIK3R5, CD22, CYTH1, MS4A6A, DOCK8, PTPRE, HLA-DRB6, NCF1C, LGALS2, RPS6KA1, CCDC88B, TYK2, LAT2, NCF1, THEMIS2, FCRLA, VAMP8, CD86, GRN, ADCY7, ADAM28, PRKCD,
SH3TC1, ACAP1, NFKBIE, ARHGAP45, HLA-DRB4, CTSH, PARVG, IRF8, PLCB2, IL21R, MYO9B, TRIM22, ATP2A3, EBI3, SAMHD1, CIITA, BTK, IL10RA, CD48, IRF1, CYBA, LAIR1, RUNX3, STX11, AIF1,
CD79A, PTK2B, HLA-B, AKNA, SPN, NLRC5, PAX5, WAS, CCDC69, MPEG1, XXBAC-BPG246D15.9, PARP10, TMC6, TPP1, CTSS, POLD4, FCER1G, CD180, HLA-DQB1, CD40, FCGRT, TYMP, RELT, CASP1, IL4R,
NOD2, HLA-E, MAN2B1, SIPA1, HLA-A, LAP3, STAT6, LAPTM5, CD4, CD53, ANGPTL6, TCIRG1, FCMR, MGAT1, HLA-DPB1, FCGR2B, FCGR2C, TAP1, HLA-DRA, CORO1A, LY75, PIK3CD, SASH3, HSH2D, HVCN1,
ARHGAP27, PSD4, GRK2, CLECL1, RHOG, FCER2, CSK, LY86, IGHM, FNBP1, IFI30, TBXAS1, RIN3, C1QC, TSPAN33, WDFY4, RFTN1, NAGK, RNASET2, INPP5D, TNFRSF1B, IFI16, TNFSF13, CH507-9B2.1, LSP1,
CD37, UNC93B1, CD79B, TNFRSF14, PIK3AP1, OAS1, HLA-DPA1, LCP1, TFEC, TLR7, SH3BP1, ARHGDIB, LYN, MAP4K1, HLA-DRB1, HLA-DMA, UBA7, APBB1IP, CYTH4, LILRB1, HLA-DOB, CD74, GSTK1, HLA-DQA1, GMIP
